achromatopsia
Mus musculus, Rat Genome Database disease ontology annotations

A color blindness that is characterized by a congenital cone color vision disorder, the inability to perceive color and to achieve satisfactory visual acuity at high light levels has material basis in autosomal recessive inheritance.

Identifier: DOID:13911
Synonyms: ACHM; monochromatism
Parent terms: is a color blindness
Child terms with annotated genes: blue cone monochromacy (1); achromatopsia 6 (1); achromatopsia 2 (1); achromatopsia 3 (1); achromatopsia 7 (1); achromatopsia 4 (1); Achromatopsia 1 (4); Achromatopsia 5 (1)
Evidence codes: IAGP association of genotype and phenotype; ISO sequence orthology

Genes annotated directly (8):
- Pde6c (phosphodiesterase 6C, cGMP specific, cone, alpha prime): IAGP from MouseDO; ISO from ClinVar PMID:10393054
- Cabp4 (calcium binding protein 4): ISO from ClinVar PMID:30718709
- Gnat2 (G protein subunit alpha transducin 2): IAGP from MouseDO; ISO from ClinVar PMID:12077706
- Atf6 (activating transcription factor 6): ISO from ClinVar PMID:16199547
- Cngb3 (cyclic nucleotide gated channel beta 3): ISO from ClinVar PMID:10888875
- Cacna1f (calcium channel, voltage-dependent, alpha 1F subunit): ISO from ClinVar PMID:10900517
- Opn1mw (opsin 1 (cone pigments), medium-wave-sensitive (color blindness, deutan)): ISO from ClinVar PMID:25741868
- Cnga3 (cyclic nucleotide gated channel alpha 3): ISO from ClinVar PMID:11536077

Further genes annotated to more specific terms (1):
Pde6h
